Organism: Caenorhabditis elegans
Source: Gene Ontology annotations
Aspect: biological process
Evidence codes: IBA biological aspect of ancestor; IDA direct assay; IMP mutant phenotype

Genes annotated directly (2):
- oga-1 (protein O-GlcNAcase): involved in, IDA PMID:16882729; IMP PMID:16882729; IMP PMID:24706800; IBA
- ogt-1 (UDP-N-acetylglucosamine--peptide N-acetylglucosaminyltransferase;protein O-GlcNAc transferase): involved in, IMP PMID:24706800

Further genes annotated to more specific terms (161):
gly-11, gly-14, aagr-3, gly-20, C47F8.5, Y22D7AL.11, B0024.15, F48F7.3, F10C2.5, hst-1, fut-5, bus-8B, K07H8.8, C47E12.3, Y48G1BL.7, F17B5.4, sqv-7, K06H6.5, F25E5.2, glct-2, F52B11.2, ZK1025.2, fut-8, dpm-3, aman-2,
hse-5, T07A5.1, fut-1, sqv-5, tag-335, F40C5.1, F14B6.6, C47F8.6, ZK1307.8, C17B7.5, algn-12, stt-3, pad-2, F56H6.4, B0273.115, sul-1, galt-1, F59D12.3, rib-2, ostd-1, gly-5, B0205.4, sqv-3, glct-4, sqv-2,
C17D12.3, F32D1.3, glct-6, mans-1, algn-8, hst-3.2, algn-9, K09E4.4, T15D6.1, F01D5.10, lge-1, vep-2, T09F5.1, fut-3, fut-6, apy-1, rib-1, gly-4, png-1, W09G12.8, bus-17, bre-2, F49D11.6, F38B6.6, mogs-1,
mig-22, sqv-8, Y50D4B.4, F37B12.3, chst-1, algn-1, uggt-1, hst-2, T07D3.4, gly-6, algn-7, T09E11.3, gly-7, F49D11.3, aagr-4, pfut-1, bre-5, T09E11.10, C54C8.3, C54F6.3, let-268, T27C5.12, algn-3, sqv-6, gly-8,
T07A5.7, F36D1.8, srdf-3, Y87G2A.16, T20D4.3, algn-5, T24A6.16, algn-11, dpy-19, gly-12, algn-14, ZC506.1, C04E12.4, W04G5.5, F20C5.7, Y47H9A.1, C04E12.5, aman-3, bus-2, rfth-1, algn-13, W04G5.4, ostb-1, algn-2, W02B3.7,
F14B6.4, glct-1, gly-9, C31B8.9, hst-3.1, C14B1.3, F35F10.1, F56H6.13, W02B3.4, C47F8.3, glct-5, uda-1, C18B2.2, dad-1, bre-4, glct-3, gly-2, T15D6.5, uggt-2, txt-11, ZK563.7, ZK1025.8, F55B12.2, algn-10, gly-10,
gly-3, C33G3.4, algn-6, dpm-1, W04G5.9, R03E9.2, E03H4.11, gly-13, ZK686.3, ribo-1, chhy-1

GO term: glycoprotein metabolic process
The chemical reactions and pathways involving glycoproteins, a protein that contains covalently bound glycose (i.e. monosaccharide) residues; the glycose occurs most commonly as oligosaccharide or fairly small polysaccharide but occasionally as monosaccharide.
Identifier: GO:0009100
Synonyms: glycoprotein metabolism
Parent terms: is a protein metabolic process; is a carbohydrate derivative metabolic process
Child terms with annotated genes: proteoglycan metabolic process (53); glycoprotein catabolic process (20); protein deglycosylation (3); glycoprotein biosynthetic process (141)
